Transcription factor: ETV3L (ETS variant transcription factor 3 like)
Species: Homo sapiens
Database: ChEA3 tissue library, brain
Content: genes co-expressed with the factor in samples of this tissue

Co-expressed genes (300):
MTND5P28, BNIP3P23, MTND5P14, PGBDF, PAX2, SLC6A5, DPEP1, SLC45A2, GOLGA8IP, BNIP3P24, RP11-188C12.2, RBM17P3, TEKT5, TSGA13, FAM186B, DCDC2B, RP11-578F21.3, BNIP3P16, LBX1, STX16-NPEPL1, CTD-3105H18.16, DDO, RP11-697E2.12, NKX6-3, TRIM54,
ONECUT2, MAP1LC3C, NEFM, PLEKHG6, CATSPERQ, AC090094.1, SNRPCP3, FGF18, SRGAP2D, IL40, AC136289.1, RNF44, CLRN1, LHX5, SMPD3, TMEM236, ZNF316, CILK1, TPGS1, SRPK3, USP49, RBM20, ANP32CP, ONECUT3, HLA-L,
ZNF697, PAX8, C1orf141, BICRA, MYO18A, GREB1L, RP11-34H11.3, OR8U1, FBXW4P1, PRADC1P1, PLA2G10, TBXA2R, DOHH, POLR3A, CSAD, SMARCA4, SAMTOR, TLE1P1, TUSC1, NRBF2, SSH3, RP11-369K16.1, STXBP4, CCM2L, CTC-559E9.13,
RP11-72B4.2, ZNF391, NKX6-1, FRMPD1, SOBP, CCDC38, GRAMD2A, MEIS2, SH3RF3, KCTD20, RP11-12A20.10, PCDHGB8P, MSANTD3, SMARCC2, CEACAM19, SAMD15, RPS6KL1, USP9Y, RP11-368M16.3, RP11-216M21.1, ENTPD4, HOXB4, PSMD10P1, RBKS, KCNK12,
INPP4B, CXorf38, IRX1, DYDC1, IQCK, ZNF677, DYNC1I2, LRFN1, TMEM25, SRP72P1, AC073135.2, BCL7A, AMH, ONECUT1, ZNF629, HNRNPA1P50, DHX38, ADGRF3, THSD7A, CACFD1, STMN4, TET2, NPIPA5, FAM229A, AK1,
ISCA2P1, COL11A2, RPS27AP3, RP11-244F12.1, DMRTC1, KSR1, DCUN1D2, NR0B1, CCNL2, MRGBP, SHE, BRDT, RP11-690G19.4, FAM171A2, SUDS3, SNUPN, ZNF696, CFAP157, SRCIN1, HSP90AB6P, RP11-305M3.2, CACNA2D2, TUBB2B, RP5-916O11.3, ANP32A,
MAB21L2, SPATA2L, GHR, AL022067.1, GDAP1L1, HNF1A, LIN28B, FKBP11, GRIPAP1, CPXM1, SNRNP27, CEBPZOS, RP11-1021N1.1, CTD-2535L24.2, NPIPA8, DZIP1, PSG5, BCL6, RP11-415I12.2, HNRNPA1P38, SERPINA10, PTMAP8, MITD1, GAL3ST3, MUC1,
LMBR1L, TBX20, RP11-730B22.1, CFAP70, CD8A, SHARPIN, BANF1P1, SERBP1P3, LINC03042, TSC2, SCRT2, DMRTC1B, CTD-2102P23.1, RERE, ID4, GDPD5, COPS6, RP11-466F5.4, RP11-410C4.1, RP11-542C16.2, AC004074.4, THBS3, ANKRD22, DUSP8, SEMA6C,
TBL2, RPS26P8, RTF1, CTD-2510F5.6, ZCCHC12, DCLK2, PLXNA3, RP3-403A15.5, TIMD4, C1QL4, RNF43, KRIT1, KDM6B, MTATP6P2, KLHL18, THOC3, TANGO2, PPP1R3D, NCR3LG1, RP11-452D2.2, SFSWAP, EPHB1, NEIL1, RP11-1217F2.1, CLN3,
MPV17L2, SYF2, LRRC14, PABPC1L, DOT1L, ZBTB6, PLEKHG7, RENBP, MPP3, L1CAM, RP11-570P14.1, KRTCAP3, NEFL, CCR10, CLIP1, DCC, MICU3, LOC102724594, CLDN16, PRCC, RPS26P6, MAPKBP1, SCG3, FAM114A2, RP11-1348G14.1,
RABL2B, PTPRN2, CAB39L, RP11-382A20.3, NANOS2, ZIM2, FAM193A, CABYR, NPAP1P2, RP11-485M7.1, TMEM38A, IGLV5-52, COQ6, WFDC3, TSR3, MEGF8, HMGN1P37, CSTPP1, UPK1B, TAMM41, HOXD3, TBX6, ZBED8, TXLNGY, DDAH2,
PAFAH1B3, TASOR, ANO8, UBAP1L, CARM1LP, TOX4, RP11-145O15.2, AHDC1, RFX1, DYNC1I2P1, ZNF597, SMN2, RP11-505K9.4, ZGLP1, TBC1D3I, HPS6, KCNB2, LRRC74BNL, TUT7, CEP250, PNRC1, NOL6, GRB2, H2BW2, RMC1
